Organism: Rattus norvegicus
Source: Rat Genome Database disease ontology annotations
Evidence codes: ISO sequence orthology; ISS sequence or structural similarity

Genes annotated directly (2):
- Bbs2: ISO from CTD; ISO from OMIM; ISO from ClinVar PMID:11285252; 1 more
- F8 (coagulation factor VIII): ISO from ClinVar

Further genes annotated to more specific terms (1):
Mkks

Disease: Bardet-Biedl syndrome 2
A Bardet-Biedl syndrome that has material basis in homozygous or compound heterozygous mutations in the BBS2 gene on chromosome 16q13.
Identifier: DOID:0110124
Synonyms: BARDET-BIEDL SYNDROME TYPE 2; BBS2; BBS2-RELATED CILIOPATHY
Parent terms: is a Bardet-Biedl syndrome
Child terms with annotated genes: Bardet-Biedl Syndrome 2/6, Digenic (2); Bardet-Biedl Syndrome 1/2, Digenic (1)
